Deafness X-linked DFN
Homo sapiens, Enrichr library Rare Diseases AutoRIF ARCHS4 Predictions

Set type: genes associated with a disease
Resource: https://amp.pharm.mssm.edu/geneshot/

Genes (200):
NECTIN1, LSM5, LYPD3, GJB5, DSC2, DSC3, KLK10, PTHLH, FOXN1, DMKN, GJB6, LAT2, GJB3, COL17A1, HSH2D, SSBP1, FAT2, NCKAP1L, RBX1, GPR87, TRIM29, IL36G, CLCA2, PLEK, CERS3,
BPIFC, ZC3H12D, SPC25, SPRR2A, SPRR1B, TCEANC2, KRT17, ATP5MC1, MPLKIP, DSG3, CRYBG2, LCE1C, SLC5A5, SPINK5, ZNF750, LCE3D, TGM1, SERPINB13, SPRR1A, TG, CNFN, INPP5J, ADGRF4, IYD, ALOXE3,
KRT5, SCIMP, FABP5P7, DEFB4B, GLTP, LY6D, MMP10, PKP1, IFFO2, WFDC5, PSORS1C2, GRHL3, SLC26A7, HES2, ABCA12, KPRP, TPRKB, ZNF22, GBP6, NCCRP1, KRT16P3, SBSN, GTF2A2, HMGB1, NIPAL4,
RP1-20N18.10, SPRR2D, MTRNR2L2, COA6, SERPINB5, LSM6, SNRPD2, CDSN, LCE2D, CASP14, COL9A3, PTGIR, PLA2G4D, IRAK1BP1, LGALS7, KPLCE, FOXE1, FERMT3, TP63, PNLIPRP3, SPRR2B, KLK7, PIN4, KRT6C, CWH43,
ZNF554, SNRPG, DUOXA1, LY6G6C, LORICRIN, MMACHC, KRT6B, LCE2C, CAPNS2, L3MBTL2, PAX8, SPN, IL20RB, SULT2B1, KRT14, WFDC12, TGM3, TMEM79, PCLAF, LPCAT2, PSMB2, PLA2G2F, PI3, SERPINB4, NOP10,
EPHX3, EEF1E1, S100A7, IGHV2-70, LCE2A, SPRR2E, ALOX12B, LCE1F, TSHR, SFN, SYK, PERP, ANXA8L1, SLURP1, ASPRV1, PGLYRP4, KRT6A, KRTDAP, ADM2, GSDMA, RHCG, KRT16, DIO1, IL36RN, TPO,
KLK13, ATP6V1C2, PLA2G4E, NDUFB6, KRT75, DSC1, SPRR2F, GSDMC, DSG1, SNRPD1, S100A7A, LYPD5, MREG, FGFBP1, CTC-518B2.8, KRT1, KLK8, FABP5, LCE2B, KCNJ15, PGLYRP3, IVL, CTD-2182N23.1, OLA1P2, ANAPC15,
LTB4R, SPRR2G, SACK1C, SOX15, SERPINB12, LCE6A, TMEM40, EXOSC8, SRSF7, GNA15, LGALS7B, TMPRSS11D, CALML5, POLR2F, CALML3, KLK5, POLR3K, KCNJ16, DEFB4A, LCE1E, A2ML1, CSTA, CDH3, C16orf89, KRT10
